PMC5064863 F5
Homo sapiens, Enrichr library PFOCR Pathways 2023

Study: PMC5064863
Set type: genes read from a pathway figure of a published paper
Resource: https://pfocr.wikipathways.org/

Genes (28):
AFP, AMH, AMOT, APC, AREG, AXIN2, BIRC2, BIRC5, CCN2, FGF1, ID2, ITGB2, LATS1, LATS2, MST1, MYC, NKD1, PATJ, RASSF6, SAV1, SCRIB, SMAD1, SMAD2, SMAD3, SMAD4,
SMAD7, SOX2, TAFAZZIN
